Organism: Mus musculus
Source: miEAA, miRTarBase mature

microRNAs (28):
- mmu-miR-592-5p
- mmu-miR-466n-5p
- mmu-miR-466l-5p
- mmu-miR-669n
- mmu-miR-466m-3p
- mmu-miR-3100-5p
- mmu-miR-5127
- mmu-miR-466i-5p
- mmu-miR-3110-5p
- mmu-miR-742-3p
- mmu-miR-9-5p
- mmu-miR-674-5p
- mmu-miR-3084-3p
- mmu-miR-3473d
- mmu-miR-466o-3p
- mmu-miR-3473c
- mmu-miR-329-3p
- mmu-miR-5101
- mmu-miR-3072-3p
- mmu-miR-466i-3p
- mmu-miR-362-3p
- mmu-miR-466k
- mmu-miR-361-5p
- mmu-miR-669b-5p
- mmu-miR-3082-5p
- mmu-miR-466f-3p
- mmu-miR-150-5p
- mmu-miR-466d-5p

microRNA set: Ssr1
